Organism: Homo sapiens
Source: ChEA3 tissue library, fibroblast
Content: genes co-expressed with the factor in samples of this tissue

Co-expressed genes (300):
HNRNPA2B1 HNRNPA3 XPO7 HNRNPA1 PABPC1 NUCLEOLIN KHDRBS1 NASP SMARCD1 HNRNPD AKIRIN1 PAICS JPH1 CBX1 NUP188 LARP1 SCAF4 NAP1L1 MED14 HNRNPM SMARCC1 PPP2R2A ANP32A WBP11 LSM14A
PCBP1 NOLC1 RNF44 EIF1AXP2 NUS1 HNRNPH3 RBPMS2 AC131056.6 SMG7 VANGL2 PROSER1 RP4-816N1.8 UBAP2L ENTR1 NT5DC2 LAS1L SNRNP200 RCC2 MCM6 SRRM2 CASC3 HLA-DPB2 CTD-2619J13.1 GJC3 GS1-164F24.1
TARDBP COPG2 TCF15 RP11-263I1.1 TAF15 PRADC1P1 NUP160 ZMYM3 FUS GABRP HNRNPAB TATDN2 PBX2 DDX21 SYT6 HSPD1 PROM1 NAT10 COBL NUP214 PRRC2B DROSHA HMGB3 CKMT1B CKMT1A
NKAIN1 ESRP1 SEPHS1 TRIM74 CRIPTO PPTC7 MRPL57P8 CKAP5 LRRN1 CCM2L ILF3 TSR1 DEPDC1B AK2P2 FBL L1TD1 TOMM20 E2F3 TRIM24 CTCF TICRR AC067940.1 FUBP1 LIN28B SF3A1
BCL9 HSD11B2 JPT2 TDRP POM121C NUDT10 PTPN12 EPHX3 CNOT1 EPCAM C1GALT1P3 CAMKV FGFR2 RIMKLBP1 RP11-585K6.2 MAL2 SBK1 SMC1A HMGB3P31 AFDN CCNK SUPT16H SERBP1 EP300 EIF4EBP2
INPP5F TEAD2 SRF SLC7A3 DIAPH1 FNDC8 PTMAP6 HMGN1P2 RPL22 TAB2 RFWD3 ZMYM4 NUP210 CTD-2611O12.6 ATP1A1 PLCH1 AIF1L TERF1 MDC1 TTLL4 JADE3 IGF2BP3 SAP25 FAR1 MARK3P1
HSP90AB1 ATP11A MYSM1 LPCAT1 GLDC HNRNPU RPL22P11 PCBP2 PTPRZ1 DSG2 PRPF8 IGF2BP1 SAFB RPL6 PHF21B BUB1B SF1 KDF1 USP44 VRTN AHCYL1 HAS3 KRTCAP3 RPL32P28 HCN4
SAP130 CRABP1 MEX3A HSD17B4 XPO5 MYCN C13orf42 UGT3A2 LINGO1 MAP7 POLR2A CHAMP1 SLC16A9 RBM11 GABRQ PARP1 ARHGAP19 APOH ESRP2 TCF3 NRADDP PHC1 ATP5MFP6 FNBP1L HHLA1
SYNCRIP HIC2 CEP85 UNC119B ZNF532 GGA2 KDM1A NUP205 AP2B1 CDC25A HMGN2P8 MARK1 AC005307.3 SLC35A2 TARBP1 NHSL3 NUP153 PAK1 PPP1R1A VWDE PTBP1 RAB25 CBX2 PNN CTNND1
ANKRD34B AHCTF1 EMX1 UBE4B IPO5 HIP1 RPL38P3 RIMKLB GRIK5 CTAGE4 TUBGCP3 GABRB3 HGH1 NLN BAAT TOP1 SETD5 SIN3A POLB ZIC2 GLT1D1 RP11-302F12.1 OTUD4 ADGRG5 PROKR1
RP11-83M16.4 GRIP1 HOOK1 SLC29A1 DHX15 CRIP3 PLAGL2 PTPN6 ACACA CHERP FXYD6 GAR1 CDK12 QSER1 MAPK4 DAG1 ATXN2L PSIP1 PHF19 CD69 DGKK DDX18 SINHCAF CS CALB1
LARS1 TAF4B TRIM71 TWNK PRRC2C PCGF2 NPM1 RP11-742D12.1 PLAAT1 MARCKSL1 GEMIN5 ANKRD18CP SULT4A1 AC096649.1 ADGRL2 DSC2 NECTIN1 GPC4 FGFBP3 CDC7 LEMD1 PLEKHG4B SCGB3A2 CACNA2D2 TDRKH

Transcription factor: TFCP2 (transcription factor CP2)
